Set: nonnuclear
Species: Homo sapiens
Database: Harmonizome dataset GeneRIF Biological Term Annotations
Set type: biological term
Association: gene-biological term associations from literature-supported statements describing functions of genes
Measurement: association by literature curation

Genes (14):
- NR1H2 (nuclear receptor subfamily 1 group H member 2)
- RB1 (RB transcriptional corepressor 1)
- NSMF (NMDA receptor synaptonuclear signaling and neuronal migration factor)
- HTT (huntingtin)
- GPER1 (G protein-coupled estrogen receptor 1)
- BRCA1 (BRCA1 DNA repair associated)
- IGFBP3 (insulin like growth factor binding protein 3)
- TGM2 (transglutaminase 2)
- C3 (complement C3)
- CARM1 (coactivator associated arginine methyltransferase 1)
- ESR1 (estrogen receptor 1)
- PMEL (premelanosome protein)
- STAT5A (signal transducer and activator of transcription 5A)
- STAT5B (signal transducer and activator of transcription 5B)
